negative regulation of macrophage derived foam cell differentiation (GO:0010745)
Rattus norvegicus, miEAA, GO Annotations indirect mature

microRNAs (2):
rno-miR-27a-3p, rno-miR-27a-5p
